Major depressive disorder
Homo sapiens, Harmonizome dataset GWAS Catalog SNP-Phenotype Associations

An endogenous depression that is characterized by an all-encompassing low mood accompanied by low self-esteem, and by loss of interest or pleasure in normally enjoyable activities. (Human Disease Ontology, DOID_1470)

Link: https://www.ebi.ac.uk/gwas/search?query=Major depressive disorder
Set type: phenotype
Association: gene-phenotype associations by manual GWAS curation
Measurement: genetic association by data aggregation from genome-wide association and other genetic association studies

Genes (24):
MYO10, LOC643542, ITGA11, ENOX1, ANKRD27, IL12A-AS1, PCLO, GNAI3, LOC101927998, GMPR, SHC4, CCBE1, PIEZO2, DMRT1, KCNH5, ZCCHC14, DVL3, SP4, PARP15, ATXN7L2, OFCC1, AK8, TRPS1, ESRRG
